Set: H3K27me3_Bone Marrow Derived Mesenchymal Stem Cell Cultured Cells
Species: Homo sapiens
Database: Harmonizome dataset Roadmap Epigenomics Histone Modification Site Profiles
Set type: histone modification site profile
Association: gene-histone modification site profile associations by modification of histone near gene in cell or tissue
Measurement: histone DNA-binding by ChIP-seq

Genes (472):
BCL2L10 MMP24 SOFU1 SEMA6D OPRK1 MYZAP KRT78 NPW SLC34A3 MBP HRK PNMA2 ST6GALNAC1 FRRS1L TMEM181 SORCS1 DCANP1 NLGN4X CREB3L3 CASKIN1 TERB2 NXPH2 COLEC12 PIK3CD DENND2A
FUT2 LALBA P2RX5-TAX1BP3 AQP3 GJA4 LOC441025 SHISA3 SIRPB1 LOC100132891 DLX4 ACAN MMP28 GPR158 RTN1 LOC100500773 CYP2B7P LUZP2 NACAD AS3MT CDH18 KLHL23 MIP KCNJ3 CLSTN3 SBK1
SLC52A1 CTNND2 ANKRD55 CLVS2 DCLK1 TSPOAP1 FUT9 CECR7 SDR16C5 HES7 CERS4 GRAP2 FAM169A CNKSR2 PNPLA1 PATL2 RGS16 LINC00473 NUP210 PF4V1 RSPO1 FLJ22184 CSHL1 MIR3150A MBOAT4
ANKRD36BP2 F2RL1 MOGAT3 COL9A2 MIR4792 CTNNA3 GLRA4 KRTAP10-2 TSGA13 TRPM5 RELN LOC653486 GPR61 LOC389033 RSPO3 KREMEN1 ARMCX4 LINC01553 RPRM RIT2 STAC2 DSG2 RGCC TMEM150C DIRAS2
TMEM235 MBL2 RTKN MIR190B CES1P1 SLITRK3 GPR26 CRISPLD1 LOC100422737 PAX5 FCGR3A NRG3 CNGA2 SLC11A1 PCDHAC2 FSIP2 TAMALIN COL4A4 RBM46 NWD2 PCDH8 PLEKHB1 LGALS17A SLC27A6 LRP1B
CADM1 BEST2 ANO5 TMEM54 UNQ6494 ZNF608 DMP1 C4BPB HYDIN SORBS2 MYOD1 CCR4 LGSN LOC143188 LOC643201 TSPAN8 LOC100507443 ATAD3C LCP1 GLT1D1 NANOS2 NPNT TNS3 PABPC5 CKB
MFSD2B OR2W5 NOVA1 GFRA3 UGT1A7 MIR4446 CMKLR1 EMX1 CCDC166 AQP4-AS1 DLK2 TSHB LHX5 EPS8L1 ESYT3 TECTB PRIMA1 NRIP2 AIFM3 GAREM2 CADM4 LINC02877 LHCGR OR51A7 CNTNAP4
GLRA3 TNFRSF18 SYBU CD3D DAO MIR532 LOC200726 NBEA CLEC6A GRIN2B TBX21 MINAR1 CLEC1B KCNA6 NRROS LOC729966 MT1G DEFA10P MIR4664 SLC2A14 ADARB2 LOC100132781 ABCB4 SLC7A14 WFDC10A
DPY19L2P4 LRRC38 KIF26A SDK2 COX6B2 FIGNL2 PAGE4 GABRG3 MIR4457 KRTAP25-1 GRB7 KATNAL2 MIR363 STUM LRAT TNFSF9 PRKAA2 VAX1 APOE MAK POU3F2 ANKRD45 CFAP97D1 PAPOLB ZNF232
MIR128-2 F11R SCUBE1 GALP CT83 OR2C1 CHST9 WDR72 CALY COL4A3 LRRC25 CCKAR ADAM22 CNTNAP5 MIR92A2 ELAVL2 CXCR4 RDH8 FAM110C GPR139 IGDCC3 ZNF804B SLAIN1 C9orf152 PCSK9
TP53AIP1 SV2B SHISA8 NODAL ANKEF1 COL2A1 CCR8 CAND2 IL16 ADM2 NXPE4 SP8 NIPAL4 CBLN2 PAX6 SLC40A1 CRYBA4 OR6C70 TACR3 FCMR HAAO FGF6 FCN2 RPS6KA2 SH2D7
CXCL1 CD8B LIPC HOOK1 IFNA16 MIR1247 OR4B1 CCDC68 LINC00261 CCSER1 C20orf203 TEX15 FXYD3 CNTN4 CTNNA2 IGFBP2 MATK ELMO1 COL25A1 GRIN3B SLC34A1 EVI5 FABP1 MIR320B1 HCN1
VWA3B IQCF2 TCL6 MIR184 LYPD3 CTPS2 KSR2 FZD10 CHN1 ACR KRTAP5-4 CMTM8 BRINP3 PCDHB1 NR3C2 DLL4 KCNS2 PAH DOC2B GRM3 OR13F1 CHRD CXCR6 UNC5C FAM107A
AQP8 RPTN NKAIN2 SHISAL2A GPR88 DNAH10 RASL10A TMEM145 PLA2R1 TNFSF4 CNDP1 GAS7 FOXI2 TRIM17 PCARE KCNK1 OLFM2 FRAS1 EMILIN2 UCMA POU1F1 B3GAT1 FGF11 CRMP1 MDGA2
SORCS3 GABBR2 STX11 FGF12 LCE4A LOC100287010 ACTL6B CHGA LOC100128593 PTPRD SCUBE2 DNAH12 SPATA31J1 ADGRG2 SLC35F3 RYR3 C6orf118 TCAM1P B3GNT5 SOX8 REM1 OLIG3 ANGPT4 KCNH8 SV2A
MIXL1 GSX2 OR4D9 PITPNM3 FAM78B FHIP1A ZNF295-AS1 TGM7 PIEZO2 MIR3150B UPK3A ST8SIA6 MYL3 OR6C74 FGF14 KCNV1 TMEM132C LOC149950 SPINT1 GIPC2 MARCHF1 ARVCF FHL5 GALNTL6 TNP2
FAM169BP SPDYE4 LMTK1 CFAP73 SCGB1C1 P2RX5 TAS2R7 GCG FLT4 GPR179 LRFN5 COL9A3 NYX AQP4 NKX2-3 NPM2 LOC93432 ASPDH HLA-H SLCO1C1 DAPL1 ZIC2 ADAM8 SACK1B HR
HMX1 PLAGL1 CXXC4 MIR211 CACNG1 RIPK3 ATP11AUN AGBL4 PTCHD4 SNX22 MYOZ1 LRMDA ZNF19 RASGRP4 GRIA4 CBLN4 GVINP1 CDCP1 SLC12A8 CIMAP3 TBX1 PLA2G2F GRHL2 HCRTR1 SMPX
ZNF804A KCNC3 TTC39A NCAM1 NFE2L3 DNAH11 TF PRDM7 CHRNB4 TG GCOM1 STXBP2 ACP7 UNC93A PLA2G2D RETREG1 SLC24A3 VIPR2 CACNA1B TNFSF14 HSD17B10 PLVAP
